IZ in orbital frontal cortex
Homo sapiens, Harmonizome dataset Allen Brain Atlas Prenatal Human Brain Tissue Gene Expression Profiles

Set type: tissue
Association: gene-tissue associations by differential expression of gene across tissues
Measurement: gene expression by microarray

High expression (644):
APCDD1L, PLD2, GATA4, SERPINF2, FPR3, RPS10, PFDN5, CNTFR-AS1, PTRHD1, YBEY, CYP4F2, FTL, TCL1B, LARP1BP1, NXF3, SNHG29, RPS5, AADAC, PROKR1, DCDC2B, SACK1B, ELOB, RPL23AP53, ZNF296, RPL23AP32,
LOC100287430, CCDC163, BBLN, RPS9, RBM33, GPT, TSSK1B, HMGA1, KLF1, LOC100129831, CASZ1, OSGIN1, MYH4, OR52N4, SSR4, ZNF746, UBA52, KRTAP4-1, CIB3, TTLL7, RPL29P2, RPL21, CLRN2, THPO, NCR2,
NFAM1, LINC00479, CNNM1, OTUD7A, RPL13AP5, GDAP1L1, RPL29, OR11H12, SCGB2A2, FAM138F, GZMM, GALR2, KRTAP3-2, RPL19, BHLHA15, GAS5, CDA, CILP2, RPS14, PRAMEF12, IYD, RPSAP52, GAB4, RPL18AP3, KRT16,
C9orf163, FAM47B, SPATA2L, UTS2R, RPL37A, SCGB2B2, JCHAIN, OR10A5, CEACAM20, ADGRF4, GNAT2, HLA-F-AS1, TPT1P13, PLCXD2, CCL22, HDGFL3, TMEM256, RPS27, PHOX2A, C20orf141, RPL21P44, CNFN, OR1L3, LGALS12, VPS37B,
GNRH2, BTF3, UQCRHP2, DERA, RPL34, GRK4, ZBED11, COBL, RPS29, KRTAP13-1, LOC441528, DUSP6, TMEM109, AKAIN1, SLC25A6, LOC90246, FAM90A27P, RPS15, PALS2, LOC401480, RPS17, RPL23A, ABI3BP, RPS2, TRABD,
LARGE2, POF1B, SPMIP8, OR4X2, KRTAP5-1, HCN2, TBX21, PRDM10-DT, MRPL48, PLLP, ADM, TP53TG5, KLK14, RPL37, RPL32, PRR35, SLC30A2, CYP26A1, FAU, ZNF341, CGB5, GLTPD2, RPS11, FAM151B, GUCA2B,
APPL1, USE1, OMP, MIR646HG, DNAAF8, SNORD81, DOK7, PHOSPHO1, DEFB123, GPR119, C20orf144, MRPL54, ZNF800, HMX3, EFNA1, BPIFA1, CBLC, ZNF879, RPS18, RSBN1L, FAM110D, KPLCE, OPN1MW, CLDN2, LOC439951,
GFRAL, FFAR3, LOC100132147, LRRC25, SIGLEC14, SSX5, IFNA16, CAPN5, FLJ43681, TFRC, POLE, FOXR1, SPATA31D1, FBXL3, CYSLTR2, MAFA, HHLA1, JOSD2, ALX4, RPL23AP82, NANOS3, CTAG2, ZBED2, SPCS3, KRTAP5-8,
RPRD1B, RPL22, REN, TRMT9B, RPL26L1, ICOS, LINC00608, KRTAP5-AS1, COL10A1, SMCR8, HCRTR2, ACTL7B, SLURP1, SYK, RPS4Y1, TLX2, BCL11B, AFDN-DT, IFNL3, SLC14A2, STEAP4, MEOX1, KPRP, FOXC2, NACA,
KMT2E, C3orf85, KCNT1, RPL26, RPL38, TIMM10, LOC401242, ZNF436-AS1, RPL36, UXT, ANAPC15, OR10H5, SCGB1A1, COL26A1, MRGPRE, GPHB5, RPL31, UCN3, APOC4, OR5T2, SNRPD2P1, OR10C1, KIFC2, ACTA1, LRIT2,
ADAM33, EIF3K, SPANXN4, PCAT4, MUC16, MAB21L2, CD300C, ZSWIM5, TTLL3, LOC729173, DMWD, ADGRG3, RPSA, OVCH2, IDO1, MAGEB18, CCSER2, CD3D, RPL13AP6, LINC02897, DPPA2, RPL3L, UNC45B, CYP2F1, APLN,
RNF187, SPRED2, ETHE1, STYX, VTN, SPANXB1, ATP6V0E2, RPL35A, NAA16, APOBEC2, OR10H4, SAMD10, RTN4RL2, NKX2-5, DKK1, CISH, NFIL3, PCK1, ARG1, BCAM, BORCS8-MEF2B, RAVER1, LINC01126, C4BPB, HGC6.3,
RPS13, PPBPP1, GNRHR, DNAJC3, AMH, INHA, OR5F1, DLGAP3, TSNARE1, GPRC5A, FLJ13224, PDCL3P4, ZFR2, KCNG4, TRPC2, PDE6G, RACK1, GRK7, KCNK16, PXYLP1, KIR3DL1, UFC1, ANKRD2, RAB20, FAM223A,
ZFP41, RPL14, BIRC6, COL20A1, SPACA3, MS4A1, EEF1G, LOC730183, POU2F2, DDT, HOXC5, TFF1, WDR43, IL2RG, TAAR8, LOC220077, CEP250, URAD, HTR2B, FABP6, MYH6, ZBTB12, NOS1AP, OR52L1, GLMP,
RPL35, CBARP, SLC17A8, MUC21, PTPN22, TMEM40, KRTAP1-3, ASPN, POU5F2, NDUFB11, P2RY4, ITLN2, ZKSCAN8, SIRPG, ALS2CL, NAT16, SPPL2C, MCCD1, MYO7B, HDX, SLC16A8, LBX2-AS1, RPL24, LOC388692, PHB2,
LOC643630, RPL3, KRTAP17-1, IFTAP, RAI2, RENBP, ESD, TPT1P8, XDH, DDX20, TAF10, G6PD, NDOR1, HERPUD2, RNPC3, TBC1D29P, MZB1, RB1, FPR1, CACNA1S, NGF, MAP1LC3C, SLC11A1, NLRP5, SRARP,
DUX4L3, KIAA0087, OR1C1, PIK3AP1, SYNGR2, LOC284926, HS3ST3B1, LEUTX, KCNA6, OR10V1, EBI3, HDHD5-AS1, R3HDM4, HLA-DOB, DUSP4, SNRPD2, LOC389199, CYP11B1, NFKBID, PLEKHN1, CD19, DEFB130A, TSACC, STK17A, GGN,
DEFB107B, LOC100288233, DUSP29, DELEC1, MYO1G, OTUD6A, PTGS2, KISS1R, ADGRF1, SOX18, COX7B2, AQP2, RPS2P32, LILRA6, PRR21, TBC1D23, LOC100128288, PAM16, LOC390760, THTPA, TYSND1, LOC728637, ZNF236, MKX, UPK2,
NAA10, MIR1-1HG, NCKAP1, MYG1, REXO1, RPL23AP7, INSL4, MAP3K11, C18ORF21, SLC39A14, C6orf15, TOMM7, FGF8, TTTY7, RTP5, FCHO2, C8orf74, TLX3, TFEB, MGC12916, LCE1A, SPANXN3, BTBD8, PLAC1, RPL36AL,
PBOV1, BTN3A1, RPL10A, TMEM151A, SWSAP1, SFXN4, TDRG1, ZNF687, H1-7, KCNA2, UPK3A, ADRA2C, TOMM22, SCLT1, AGAP2, SRPK1, RPL18, MIA2, DPEP3, C11orf16, ZNF311, RDH16, OR7E5P, LOC648771, SPINK7,
LOC440292, ARTN, ISX, COL28A1, DIRC1, TLX1, PHC1, BEST4, LOC730268, KRTAP6-2, KLHL11, HMX1, RPSAP9, KCNJ15, MAGEB1, C19orf67, EEF1B2, ZNF688, HDGF, BEST2, GPR3, SLC34A3, SIGLEC15, CLDN19, TAS2R39,
IFNG, LINC00239, ABCC2, CHAD, SLC67A1-AS, OPTC, HMGXB4, FOXQ1, RPS10P7, P2RX3, KRTAP4-3, CABP4, CPA6, MAGEA9, TSLP, TMC3, LY6G5B, TBXA2R, ADAMTS7P3, ABCB11, ASB18, EPB41L2, ZNF177, PPP1R1B, CELA2B,
XRCC3, AOC1, TMEM200C, OR2B11, CLCNKA, MRPL2, SHANK2-AS3, SCGB3A1, BNIP3, MYL6B, CEACAM16, RPL7, IQCF5, OCLN, GALR3, FOXB1, MCAT, RRM2, WHRN, UNC13D, LOC51145, ACSM2B, POSTN, LOC283588, IL5,
TGS1, KRTAP13-4, PRB4, STARD7, TMSB10, HPSE2, NLRP9, LINC00482, FIRRE, KRTAP3-1, LOC440570, ATP6V0A4, ADM2, GHRLOS, AKAP7, TNFSF13, OR51G2, RTKN, RNF207, ERCC1, RPS27A, CIROZ, GPR15, SFTPA1, CDH26,
REG3G, RASD2, P2RX2, EVA1B, ACE2, OR10G2, PTRH2, C16orf78, RHOB, TPT1, PIGC, ALKBH7, SOWAHB, NDUFB4, RPL30, SULT1C3, PEX26, PART1, TRIM36, GRPR, CSH1, MBD3L3, COL4A1, LINC01233, JTB,
VENTX, AQP7P1, RPS24, LOC100418883, ZNF627, PTPRCAP, TPT1P9, KLRC1, DEFB136, CDH24, MLN, OR10G4, TAAR2, ADAT3, LOC284600, KRT24, SNHG5, GNAO1-AS1, VSIG1

Low expression (282):
ZWILCH, JAK2, CHMP4B, SND1, CLN8, PAQR4, CFAP418, FBXL4, MAPK4, DTWD2, FLNC, PYGO1, PEX11G, NPHP4, CLCN2, CDK10, ATAD3B, SOCS5, VPS35L, ZNF767P, EXD2, PIDD1, HDLBP, DNAAF10, AFG3L1P,
NMNAT1, FUT8, LOC100131170, MAD1L1, GOLGA1, NOL9, REP15, HIRA, CAD, CFAP410, ABCB6, NDUFB2-AS1, FAM185A, ZNF346, ANKRD6, ZCCHC2, ANKRD42, C1QTNF3, OAZ1, SLC35E1, PTPRF, MYL11, TMEM131, SMPD1, CYB561A3,
AK3, HSPA1A, VCL, PDIA3, TNNC2, PEBP4, H4C3, KRTAP4-8, AGT, PLPP1, C1S, WIPF2, CDADC1, BLTP2, TIMM44, ADAR, MTOR, RCBTB2, MYOZ1, TMCO6, NEFH, IQCN, WASHC2A, NEK4, MGAT4B,
RHOBTB2, TMEM182, METTL2B, APOA1, CMYA5, RASSF4, TFCP2, FBXW2, RETREG2, ZSCAN5A, ZFP30, GUSBP5, SPTSSA, ZMYM4, CCDC93, DR1, CUEDC1, ARVCF, LOC100286946, CES2, IKZF5, FKBP11, ING5, RIOX2, ANAPC13,
NDUFC2, SNTA1, ENDOV, CCPG1, ZSCAN12, FICD, GPT2, CLDND2, SEC22C, PDIA3P1, EPHA4, ODF2, TDRD3, NR2C2, ICMT, UBE2E1, LMLN, KPNB1, TMT1B, PEX11A, TTC7A, PANK2, TMEM254, HSPA8, CC2D1B,
ZNF653, KLC3, MMACHC, EIF2AK2, MEGF8, TPM3P9, IFT54, ACTG1, CDK14, MFN2, ZNF837, DHCR7, VHL, ECEL1, DNAH7, LOC729739, COQ7, GSR, SPCS2, NRN1L, DDX51, CNGA3, FAN1, VCPIP1, EEF1A1P24,
MMAB, SLC9A8, CCDC136, ASPRV1, SNN, LOC100294362, HDAC11, ETF1, NUB1, SYT11, DXO, TBC1D5, STAT2, PPP2R5D, SGPP1, ASB1, GUCA1A, RBCK1, NBEAL2, RNF40, LOC100294033, DNAAF5, EFHC1, TMEM231, LANCL2,
DNAJC10, GOLGB1, LUZP1, ZNF318, DVL3, PRKAR2A, PYGB, NOM1, ANKLE2, NQO1, OLIG3, PRR18, DNAJB13, CRYAA, LRRIQ1, LOC100288911, RHOQ, SNX19, EIF2AK4, UBC, TRMT11, CFAP144P1, STAT3, ACP5, ANKS6,
EEF1A1P9, RAB5A, ZNF75D, ARHGEF7, ATPSCKMT, LOC100287825, FLII, SLC44A3, THUMPD3, RAB36, PCDH18, HMGB3P27, UBL5, ACYP1, BTAF1, ZNF641, CHLSN, CTAGE11P, FAM20C, NUDT9, SLC50A1, LCOR, CHRNB4, PLEKHG5, CFAP157,
STEEP1, ISOC1, AKAP12, PPP1R37, KLHDC8B, MAVS, PVR, NOL7, C12orf43, TCTA, GNMT, SAMD4B, PSMG3-AS1, CICP22, RUFY1, THOC5, DNAJA3, HDDC2, GSDMB, SLC2A8, LAMC3, RAB11FIP1, ERG28, ARHGAP17, ELOVL6,
BICD2, NXPE3, FAM120B, EHBP1, LPCAT1, MTRR, SLC13A3, USP53, WWP2, AGMAT, SLC25A40, ARHGAP24, GPC1, RASA4CP, ZC3H14, NADK, VAMP3, PIGV, ZNF527, NDUFAF1, SRRT, LOC400684, VPS37C, ENPP1, PPCDC,
ABCB9, NDUFB2, SPDYE2B, LPAR1, NSD2, ANAPC7, HEXIM2
